succinate-CoA ligase (ADP-forming) activity
Candida albicans SC5314, Gene Ontology annotations

Catalysis of the reaction: ATP + succinate + CoA = ADP + succinyl-CoA + phosphate.

Identifier: GO:0004775
Parent terms: is a succinate-CoA ligase activity
Aspect: molecular function
Evidence codes: IBA biological aspect of ancestor

Genes annotated directly (2):
- LSC1 (succinate--CoA ligase (GDP-forming) subunit alpha): enables, IBA
- LSC2 (succinate--CoA ligase (GDP-forming) subunit beta): enables, IBA
